# RNA endonuclease activity

Organism: Saccharomyces cerevisiae S288C
Source: Gene Ontology annotations
Aspect: molecular function
Evidence codes: IBA biological aspect of ancestor; IDA direct assay; IEA electronic annotation; IMP mutant phenotype

Catalysis of the cleavage of ester linkages within ribonucleic acid by creating internal breaks.

Genes annotated directly (16):
- YSH1 (cleavage polyadenylation factor subunit YSH1): enables, IMP PMID:15037765; IBA
- LAS1 (rRNA-processing protein LAS1): enables, IDA PMID:32220933; IBA
- NOB1 (rRNA-binding endoribonuclease): enables, IDA PMID:19801658; IEA; IBA
- YPR170W-B (uncharacterized protein): enables, IEA
- RNY1 (ribonuclease T2): enables, IDA PMID:11158587; IMP PMID:19332891; IBA
- LCL3 (Lcl3p): enables, IBA
- DIS3 (exosome catalytic subunit DIS3): enables, IDA PMID:19060886; IMP PMID:19060886; IDA PMID:19060898; IDA PMID:19129231; 1 more
- IRE1 (bifunctional endoribonuclease/protein kinase IRE1): enables, IDA (has input HAC1) PMID:9323131; IEA; IBA
- VMS1 (Vms1p): enables, IDA (has input Peptidyl-tRNA; has output tRNA precursor; has output protein) PMID:31189955
- DOM34 (ribosome dissociation factor DOM34): enables, IDA PMID:17889667
- CUE2 (Cue2p): enables, IDA (part of nuclear-transcribed mRNA catabolic process, no-go decay; occurs in cytosolic ribosome) PMID:31219035; IDA PMID:36583309
- NGL2 (RNA exonuclease): enables, IMP PMID:12358428
- NUC1 (ribonuclease): enables, IBA
- SWT1 (mRNA-processing endoribonuclease): enables, IDA PMID:19127978; IMP PMID:19127978; IBA
- FCF1 (rRNA-processing protein FCF1): enables, IDA PMID:27034467; IMP PMID:27034467
- RCL1 (rRNA-processing endoribonuclease): enables, IDA PMID:21849504; IBA

Shown not to apply (1):
- DOM34 : enables, IDA PMID:19420139

Complexes and other annotated entities (3):
- bI3 intron splicing factor complex: enables, IDA PMID:11773622
- bI4 intron splicing factor complex: enables, IDA PMID:19622748
- Ire1 serine/threonine-protein kinase/endoribonuclease complex: enables, IDA PMID:19079236; IDA (has input HAC1) PMID:9323131

Further genes annotated to more specific terms (75):
- DBR1 (RNA lariat debranching enzyme)
- DDP1 (polyphosphatase DDP1)
- FLP1
- MRPL15 (mitochondrial 54S ribosomal protein mL57 MRPL15)
- MRPL3 (mitochondrial 54S ribosomal protein mL44 MRPL3)
- NME1 (ncRNA)
- POP1 (ribonuclease P/MRP protein subunit POP1)
- POP3 (Pop3p)
- POP4 (RNase P/RNase MRP complex subunit)
- POP5 (RNA-binding protein POP5)
- POP6 (ribonuclease P/MRP protein subunit POP6)
- POP7 (ribonuclease P/MRP protein subunit POP7)
- POP8 (ribonuclease P)
- RAI1 (decapping nuclease)
- RNH1 (RNA-DNA hybrid ribonuclease)
- RNH201 (ribonuclease H2 catalytic subunit RNH201)
- RNH202 (Rnh202p)
- RNH203 (Rnh203p)
- RNT1 (ribonuclease III)
- RPM1 (ncRNA)
- RPM2 (ribonuclease P)
- RPP1 (RNA-binding RNA processing protein RPP1)
- RPR1 (ncRNA)
- RPR2 (ribonuclease P protein subunit RPR2)
- SEN15 (Sen15p)
- SEN2 (tRNA splicing endonuclease subunit SEN2)
- SEN34 (tRNA splicing endonuclease subunit SEN34)
- SEN54 (tRNA splicing endonuclease subunit SEN54)
- TRZ1 (tRNase Z)
- YAR009C (truncated gag-pol fusion protein)
- YBL005W-B (gag-pol fusion protein)
- YBL100W-B (gag-pol fusion protein)
- YBR012W-B (gag-pol fusion protein)
- YCL019W (gag-pol fusion protein)
- YDR034C-D (gag-pol fusion protein)
- YDR098C-B (gag-pol fusion protein)
- YDR210C-D (gag-pol fusion protein)
- YDR210W-B (gag-pol fusion protein)
- YDR261C-D (gag-pol fusion protein)
- YDR261W-B (gag-pol fusion protein)
- YDR316W-B (gag-pol fusion protein)
- YDR365W-B (gag-pol fusion protein)
- YER138C (gag-pol fusion protein)
- YER160C (gag-pol fusion protein)
- YFL002W-A (gag-pol fusion protein)
- YGR027W-B (gag-pol fusion protein)
- YGR038C-B (gag-pol fusion protein)
- YGR109W-B (gag-pol fusion protein)
- YGR161C-D (gag-pol fusion protein)
- YGR161W-B (gag-pol fusion protein)
- YHL009W-B (gag-pol fusion protein)
- YHR214C-B (gag-pol fusion protein)
- YIL082W-A (gag-pol fusion protein)
- YJL113W (gag-pol fusion protein)
- YJR027W (gag-pol fusion protein)
- YJR029W (gag-pol fusion protein)
- YLR035C-A (gag-pol fusion protein)
- YLR157C-B (gag-pol fusion protein)
- YLR227W-B (gag-pol fusion protein)
- YLR410W-B (gag-pol fusion protein)
- YML039W (gag-pol fusion protein)
- YML045W (gag-pol fusion protein)
- YMR045C (gag-pol fusion protein)
- YMR050C (gag-pol fusion protein)
- YNL054W-B (gag-pol fusion protein)
- YNL284C-B (gag-pol fusion protein)
- YOL103W-B (gag-pol fusion protein)
- YOR142W-B (gag-pol fusion protein)
- YOR192C-B (gag-pol fusion protein)
- YOR343W-B (gag-pol fusion protein)
- YPL060C-A (gag-pol fusion protein)
- YPL257W-B (gag-pol fusion protein)
- YPR137C-B (gag-pol fusion protein)
- YPR158C-D (gag-pol fusion protein)
- YPR158W-B (gag-pol fusion protein)

Identifier: GO:0004521
Synonyms: endoribonuclease activity
Parent terms: is a endonuclease activity; is a RNA nuclease activity
Child terms with annotated genes: ribonuclease MRP activity (9); tRNA-intron lyase activity (4); RNA endonuclease activity producing 5'-phosphomonoesters, hydrolytic mechanism (70); ribonuclease T2 activity (1)
